Organism: Aspergillus nidulans FGSC A4
Source: Gene Ontology annotations
Aspect: biological process
Evidence codes: IBA biological aspect of ancestor; IEA electronic annotation

Genes annotated directly (1):
- ANIA_00184 (GMF family protein): involved in, IBA; IEA

GO term: actin filament debranching
An actin filament severing process that results in the removal of actin filament branches specifically at the branch points.
Identifier: GO:0071846
Parent terms: is a actin filament severing
